RBPMS2 (Homo sapiens): relations recorded in curated interaction databases

RBPMS2 interacts with ACTMAP (IntAct/BioGRID) [PMID 32296183]; AOC1 (IntAct/BioGRID) [PMID 32296183]; ARID5A (IntAct/BioGRID) [PMID 32296183]; BHLHE40 (IntAct/BioGRID) [PMID 32296183]; BOLL (IntAct/BioGRID) [PMID 32296183]; C10orf55 (IntAct/BioGRID) [PMID 32296183]; CAMK2A (IntAct/BioGRID) [PMID 32296183]; CBX2 (IntAct/BioGRID) [PMID 32296183]; CCNJL (BioGRID) [PMID 33961781]; CELF4 (IntAct/BioGRID) [PMID 32296183]; DEFA6 (IntAct/BioGRID) [PMID 28514442, 33961781]; DND1 (IntAct/BioGRID) [PMID 32296183]; ESRP1 (IntAct/BioGRID) [PMID 28514442, 32296183, 33961781]; FAM168A (IntAct/BioGRID) [PMID 32296183]; FBLN5 (BioGRID) [PMID 33961781]; FBXO45 (BioGRID) [PMID 33961781]; FOXD4L1 (IntAct/BioGRID) [PMID 32296183]; FOXD4L3 (IntAct/BioGRID) [PMID 32296183]; FOXH1 (IntAct/BioGRID) [PMID 32296183]; FUBP3 (IntAct/BioGRID) [PMID 32296183]; HAO2 (IntAct/BioGRID) [PMID 28514442, 33961781]; HNRNPC (IntAct/BioGRID) [PMID 32296183]; HNRNPK (IntAct/BioGRID) [PMID 32296183]; HNRNPU (IntAct/BioGRID) [PMID 32296183]; IFIT2 (BioGRID) [PMID 32296183].
RBPMS2 interacts with IGSF21 (BioGRID) [PMID 33961781]; KLF1 (IntAct/BioGRID) [PMID 32296183]; KLHDC7B (IntAct/BioGRID) [PMID 32296183]; KRTAP11-1 (IntAct/BioGRID) [PMID 32296183]; KRTAP19-5 (IntAct/BioGRID) [PMID 32296183]; KRTAP19-6 (IntAct/BioGRID) [PMID 32296183]; KRTAP19-7 (IntAct/BioGRID) [PMID 32296183]; KRTAP6-1 (IntAct/BioGRID) [PMID 32296183]; KRTAP6-2 (IntAct/BioGRID) [PMID 32296183]; KRTAP8-1 (IntAct/BioGRID) [PMID 32296183]; LASP1 (IntAct/BioGRID) [PMID 32296183]; LY6G5B (BioGRID) [PMID 33961781]; LY86 (BioGRID) [PMID 33961781]; MAGED1 (IntAct/BioGRID) [PMID 32296183]; MKRN3 (IntAct/BioGRID) [PMID 32296183]; MSI1 (BioGRID) [PMID 33961781]; MSX2 (IntAct/BioGRID) [PMID 32296183]; MYC (BioGRID) [PMID 35013218]; MYCBP2 (BioGRID) [PMID 33961781]; MYPOP (IntAct/BioGRID) [PMID 32296183]; PATZ1 (IntAct/BioGRID) [PMID 32296183]; PAXX (BioGRID) [PMID 33961781]; PCBP1 (IntAct/BioGRID) [PMID 32296183]; PPP1R37 (IntAct/BioGRID) [PMID 32296183]; PRR20A (BioGRID) [PMID 32296183].
RBPMS2 interacts with PRR20B (BioGRID) [PMID 32296183]; PRR20C (BioGRID) [PMID 32296183]; PRR20D (IntAct/BioGRID) [PMID 32296183]; PRR20E (BioGRID) [PMID 32296183]; PTBP2 (IntAct/BioGRID) [PMID 32296183]; RALY (IntAct/BioGRID) [PMID 32296183]; RBFOX1 (IntAct/BioGRID) [PMID 32296183]; RBFOX2 (IntAct/BioGRID) [PMID 26186194, 28514442, 32296183, 33961781]; RBM3 (IntAct/BioGRID) [PMID 32296183]; RBM41 (IntAct/BioGRID) [PMID 32296183]; RBM42 (IntAct/BioGRID) [PMID 32296183]; RBM46 (IntAct/BioGRID) [PMID 32296183]; RBPMS (IntAct/BioGRID) [PMID 28514442, 32296183, 33961781]; RHOXF2 (IntAct/BioGRID) [PMID 32296183]; SEMA3B (IntAct/BioGRID) [PMID 32296183]; SNRPA (IntAct/BioGRID) [PMID 32296183]; SPMIP9 (IntAct/BioGRID) [PMID 32296183]; STRBP (IntAct/BioGRID) [PMID 32296183]; TENT5B (IntAct/BioGRID) [PMID 32296183]; TIAL1 (IntAct/BioGRID) [PMID 32296183]; TRIM11 (IntAct/BioGRID) [PMID 28514442, 33961781]; TRIM31 (BioGRID) [PMID 34650049]; UFSP1 (IntAct/BioGRID) [PMID 32296183]; UNC119 (IntAct/BioGRID) [PMID 32296183]; USP54 (IntAct/BioGRID) [PMID 32296183].
RBPMS2 interacts with VHL (BioGRID) [PMID 17986458]; VPS37C (IntAct/BioGRID) [PMID 32296183]; ZBTB32 (IntAct/BioGRID) [PMID 32296183]; ZC3H10 (IntAct/BioGRID) [PMID 32296183]; ZMAT5 (IntAct/BioGRID) [PMID 32296183]; ZNF34 (BioGRID) [PMID 32296183]; ZNF385C (IntAct/BioGRID) [PMID 32296183].